bis(5'-nucleosyl)-tetraphosphatase activity
Homo sapiens, Gene Ontology annotations

Catalysis of the hydrolysis of P(1),P(4)-bis(5'-nucleosyl)tetraphosphate into two nucleotides.

Identifier: GO:0008796
Parent terms: is a pyrophosphatase activity
Child terms with annotated genes: bis(5'-nucleosyl)-tetraphosphatase (asymmetrical) activity (3); bis(5'-nucleosyl)-tetraphosphatase (symmetrical) activity (1)
Aspect: molecular function
Evidence codes: IEA electronic annotation

Genes annotated directly (1):
- NUDT2 (nudix hydrolase 2): enables, IEA

Further genes annotated to more specific terms (2):
- ENPP3 (ectonucleotide pyrophosphatase/phosphodiesterase 3)
- GARS1 (glycyl-tRNA synthetase 1)
